# TG(18:0/18:2(9Z,12Z)/18:3(6Z,9Z,12Z))

Organism: Homo sapiens
Source: Harmonizome dataset HMDB Metabolites of Enzymes
Set type: metabolite
Association: protein-metabolite associations by manual literature curation
Measurement: association by literature curation

Genes (34):
CETP, LPL, LIPF, DGAT2, PNPLA4, CPT2, PLB1, APOA5, DGAT1, APOC3, SLC27A1, APOA4, CD36, MOGAT3, LIPG, MGLL, PNPLA3, LIPE, CES1, CEL, MTTP, LIPC, PNLIP, MOGAT2, P4HB,
CPT1B, APOB, PNLIPRP1, MOGAT1, CPT1A, PNLIPRP2, LIPA, APOE, APOA1

Link: http://www.hmdb.ca/metabolites/HMDB45086
